Organism: Rattus norvegicus
Source: Rat Genome Database, Mammalian Phenotype annotations

Genes whose perturbation gives this phenotype (1):
- Cplx1 (complexin 1): PMID:31875236

Phenotype: decreased intestinal mucosa thickness
decrease in the width of the mucosal layer that lines the intestine
Identifier: MP:0014219
Synonyms: decreased bowel mucosa thickness; reduced mucosa of intestine thickness; thin intestine mucosa
Parent terms: is a abnormal intestinal mucosa thickness
